Organism: Homo sapiens
Source: Harmonizome dataset COSMIC Cell Line Gene Mutation Profiles
Set type: cell line
Association: gene-cell line associations by mutation of gene in cell line
Measurement: gene mutation by data aggregation

Genes (520):
PTH2R, MGAT3, PAG1, DCHS1, PLXNA3, CDCP2, GABRP, ZNF423, SYNDIG1L, LIN37, LRRFIP1, OR2A5, RPS11, FAT4, OR2T2, ESRP2, SLC24A4, WDR54, PROX1, HRNR, S100A13, H2BC15, COL28A1, SYNE1, CDKN2A,
SNX1, OR13C3, MAPK15, GABRB2, OR51M1, CCDC14, DNAI2, PLXND1, SOX6, NLRP10, MKI67, VGLL2, ADAM33, HSD17B8, BLM, GLB1L, COX15, HPX, RELCH, OBSCN, KIF21B, KRTAP16-1, KCNK3, UBE3C, RP1,
CLCA4, PKDREJ, SPATA31F1, PPP6R2, EFS, FAT3, MSLN, ELP2, PKP1, DYNC1H1, TTN, CYFIP1, PLEKHH1, PALD1, USP9X, IFT57, GNPTAB, WDR17, ITGA11, RGS3, DUOX2, UXT, MEOX1, TSEN2, KIAA1217,
TTR, OTOGL, DCBLD2, OR10H4, INPP5E, CPAMD8, USP51, ZNF133, LAMA1, STK11IP, SAFB, DISC1, CNPPD1, BSN, CDC25C, ZNF76, NPSR1, RAB30, RYR3, GLI2, DDX1, GRAP2, DNAH1, KIAA1671, COL7A1,
HPD, KCNC4, ANKRD26, TNKS2, CEP162, CACNA1H, CAD, CTXN3, SKA2P1, ZNF562, PRDM10, DGKD, TOR1AIP1, RIC1, IRAG1, MIOX, ICA1, RFX1, DDX25, OR4M1, BTN3A1, KRTAP9-8, RLBP1, ADAMTS13, SEC16B,
CEP170, GLO1, VWA5B1, FGD2, FHIP2A, DAAM1, FRG2C, GABRG2, IDH3A, VWA3B, PVRIG, NID2, SMARCD2, DBH, PPFIBP2, FBXL16, ZNF142, GSDMA, GGT1, MYOZ1, ADAM2, SMOX, VAV3, ZNF326, KCNQ3,
HECW2, PBRM1, FBN2, PCDHB11, GREB1, PLCZ1, AQP7, OR52I1, OR6C75, DNASE1L1, PPM1J, YWHAZ, OR5AU1, UBE4A, FHOD3, FBXO38, ACACB, GPRASP1, CCND3, TNXB, FKBP5, ARL10, USP37, GOT1, USP43,
IFI27, AHNAK2, VWF, LINGO1, EP400, ESF1, FZD4, GRK5, IQGAP3, DEFB106B, FDX2, ZBTB7C, USP40, MYO9B, SLC35B4, FBXO31, DPAGT1, NCOR2, SACK1F, DIP2C, KIF17, CDH8, NPTX2, KRTAP9-7, F8,
NOL8, TTC13, TPST2, DDX11, USP24, MUC5AC, CD248, KRTAP5-3, PADI4, FAM153B, CBLN3, PPP1R13B, GCAT, TNFSF18, RNF214, ALDH2, CD300LG, FASN, UBAP2L, DDX12P, PPP1R9A, TSC22D3, MUC5B, L3MBTL4, IGSF11,
MAP4, CDH20, SIK3, CYP4Z1, SENP7, TGFBR3, ZNF710, SEMA3G, ITGAX, PCDHB16, ADA2, ANKRD11, PKD2L1, XCR1, AMOT, FOXS1, CPEB3, LRRIQ1, GRM8, UBC, DEDD, RUSC2, GLB1, LRRC27, FCGBP,
TRAFD1, ZNG1A, VTN, TBC1D2, WSB1, MUC2, ATM, ACP6, ATOH1, PLCG1, BBX, AFAP1L2, DBNDD2, BCLAF1, FLG, RBM19, PREX1, TRAF3IP3, FASTKD4, BRAF, ATP13A4, SRP54, MEF2A, MET, COPG1,
PPARGC1B, RAB34, C1QTNF2, DCAF12, INSRR, COMMD4, PRSS38, ELP4, DNAAF2, STRN4, ADAMTSL2, ANKRD53, LRP5, PKN1, MLC1, ABHD14A, CDCA8, COL4A2, PTPN2, RGS12, ZNF280A, SMARCC1, PCDHGB6, POLR3C, SLC6A8,
CDH13, TUBA3C, KCNK18, PLCE1, UQCRQ, SYF2, RRP1, AGXT2, RASIP1, PARD3, ADGB, CLTC, SNED1, TNK2, OR8I2, MCAM, PRX, SHROOM2, LYPLA2, EPB41L1, NUSAP1, USP11, IL1R2, ADAMTS2, ACY1,
ARSK, ELAPOR1, PSD4, KAT6B, LZIC, AATF, TNS1, KIF9, ARHGAP42, ABCA2, PRKCB, FAM151B, CHST12, CLK3, GFM2, NFATC1, TSC22D2, MYH14, SLC12A3, WDR33, SGCE, SNAPC4, FBXL3, CAMTA1, PROX2,
INSC, TENM1, PCDHB18P, UCKL1, DOCK2, ZBTB16, MFRP, PCNX2, PDE4B, MBTPS1, PACS2, CXCL17, MIIP, ZRANB3, CPNE5, OR10G8, CCDC88B, DIS3L2, ADGRD1, EFCC1, DDC, PAFAH2, AARS1, FSHR, CHAT,
TMEM132D, CSMD2, CSRNP1, UBQLN4, HERC3, INPP5D, UNC13A, XIRP2, ZNF275, DHRS13, ZNF518B, ZNF319, DAW1, AGBL1, NOMO1, RYR1, SLC29A3, DNAH17, PRAMEF1, KRTAP9-2, SPEN, INHBB, GCA, ADORA3, EVPL,
ATP8A2, NET1, SLC5A3, SDK1, USP10, CNTN1, NFRKB, SBF1, UBE4B, NOS1, A2ML1, ZNF841, NSMF, KALRN, OR56A3, VWA5B2, ENTPD3, IFNGR2, MPO, DDX31, DDX23, LIMS1, SATB2, MGAM, TRIM27,
TCERG1, FANCA, HIPK2, PLA2G2C, CYP7B1, CCM2, FAM178B, CYP21A2, CEP72, TTBK1, PALB2, PDE4DIP, GAA, HACD1, ARAP2, AARS2, PITRM1, CATSPERT, MATN2, RMDN3, INPP5B, DMGDH, BAG3, TUBAL3, TDRD6,
TLX3, FAM187A, STAB2, EFCAB6, NECTIN1, CNGB3, HIVEP1, CDH10, DNAJC16, CARMIL3, TIPE2, NACA, CPAP, LCLAT1, RAB11FIP2, UROS, CIAO3, MYOF, PCDHGC3, IGDCC4, ADGRL3, E2F4, ASCC3, KIF26A, GGTLC2,
NUP210, GPER1, HNF1B, LRRC7, OPN1LW, EML2, PNPLA6, SNAPC2, RELN, TP53, KNTC1, IL12RB2, SUPT5H, ZNF229, GOSR2, NES, SCN4A, EGF, DLEC1, RABEP2, CDH19, ARHGAP11A, NOP2, GAN, FBN3,
HELZ, DST, SCRIB, PKD1L3, HERC1, SLC10A1, KNDC1, AP1AR, MUC4, DDB1, PKD1, RIPOR1, PPIB, FLRT1, DYSF, ANKRD60, EOGT, SEC16A, IL13RA1, SLF1

Gene set: 8305C
Human thyroid carcinoma cell line, established from the primary tumor of a 67-year-old woman with primary thyroid undifferentiated carcinoma. (BRENDA Tissue and Enzyme Source Ontology, BTO_0000919)
